Disease: corpus callosum agenesis-abnormal genitalia syndrome
Species: Mus musculus
Database: Alliance of Genome Resources disease annotations
Description: A syndrome characterized by agenesis of the corpus callosum, severe intellectual disability, seizures, and spasticity with males showing a severe phenotype and females showing a mild or non-affected phenotype that has material basis in mutation in ARX on chromosome Xp21.3.
Identifier: DOID:0112151
Synonyms: ACC-abnormal genitalia syndrome; ACC with abnormal genitalia; agenesis of corpus callosum with abnormal genitalia; corpus callosum agenesis with abnormal genitalia; microcephaly-corpus callosum agenesis-abnormal genitalia syndrome; Proud-Levine-Carpenter syndrome
Parent terms: is a X-linked monogenic disease; is a intellectual disability; is a syndrome; is a Urogenital Abnormalities; is a Agenesis of Corpus Callosum
Evidence codes: IEA electronic annotation

Associated genes (1):
- Arx (aristaless related homeobox): implicated via orthology, IEA based on ARX (Hsa)
